Lysine degradation
Drosophila melanogaster, FlyEnrichr library KEGG 2019

Set type: genes taking part in a curated pathway

Genes (35):
Acat2, LKRSDH, CG1544, Su(var)3-9, Echs1, NSD, Aldh, CG10814, CG9547, G9a, CG7430, CG31075, Hmt4-20, Mtpalpha, CG5321, Set8, Acat1, gpp, Plod, trr, CG5214, eIF2gamma, Setd3, Set1, Tmlh,
Aldh7A1, E(z), CG10947, CG31915, ash1, egg, trx, CG4565, CG31751, Set2
